Gene set: Processing Of Intronless Pre-mRNAs R-HSA-77595
Species: Homo sapiens
Database: Enrichr library Reactome 2022
Set type: genes taking part in a curated pathway
Resource: https://reactome.org/download-data

Genes (20):
- CPSF2 (cleavage and polyadenylation specific factor 2)
- CSTF3 (cleavage stimulation factor subunit 3)
- CPSF6 (cleavage and polyadenylation specific factor 6)
- CSTF2T (cleavage stimulation factor subunit 2 tau variant)
- FIP1L1 (factor interacting with PAPOLA and CPSF1)
- CSTF1 (cleavage stimulation factor subunit 1)
- PCF11 (PCF11 cleavage and polyadenylation factor subunit)
- WDR33 (WD repeat domain 33)
- COLEC12 (collectin subfamily member 12)
- PABPN1 (poly(A) binding protein nuclear 1)
- CPSF1 (cleavage and polyadenylation specific factor 1)
- CSTF2 (cleavage stimulation factor subunit 2)
- SYMPK (symplekin scaffold protein)
- CPSF7 (cleavage and polyadenylation specific factor 7)
- CPSF4 (cleavage and polyadenylation specific factor 4)
- NCBP1 (nuclear cap binding protein subunit 1)
- NUDT21 (nudix hydrolase 21)
- PAPOLA (poly(A) polymerase alpha)
- CPSF3 (cleavage and polyadenylation specific factor 3)
- NCBP2 (nuclear cap binding protein subunit 2)
